Organism: Rattus norvegicus
Source: miEAA, GO Annotations indirect mature

microRNAs (4):
rno-miR-29b-3p, rno-miR-200a-3p, rno-miR-34a-3p, rno-miR-21-5p

microRNA set: face morphogenesis (GO:0060325)
